Organism: Homo sapiens
Source: Harmonizome dataset GO Biological Process Annotations
Set type: biological process
Association: gene-biological process associations from curated gene annotations
Measurement: association by literature curation

Genes (101):
- PSME2 (proteasome activator subunit 2)
- AXIN1 (axin 1)
- PSMB2 (proteasome 20S subunit beta 2)
- PSMD4 (proteasome 26S subunit ubiquitin receptor, non-ATPase 4)
- PSMB8 (proteasome 20S subunit beta 8)
- PSMC5 (proteasome 26S subunit, ATPase 5)
- BTRC (beta-transducin repeat containing E3 ubiquitin protein ligase)
- PSMD2 (proteasome 26S subunit ubiquitin receptor, non-ATPase 2)
- PSMC4 (proteasome 26S subunit, ATPase 4)
- PSMD5 (proteasome 26S subunit, non-ATPase 5)
- ARRDC3 (arrestin domain containing 3)
- PINK1 (PTEN induced kinase 1)
- PIN1 (peptidylprolyl cis/trans isomerase, NIMA-interacting 1)
- MAGEC2 (MAGE family member C2)
- CDC27 (cell division cycle 27)
- PSMB9 (proteasome 20S subunit beta 9)
- PSME3 (proteasome activator subunit 3)
- PSMD11 (proteasome 26S subunit, non-ATPase 11)
- PSME4 (proteasome activator subunit 4)
- ANAPC7 (anaphase promoting complex subunit 7)
- PSMC3 (proteasome 26S subunit, ATPase 3)
- PTEN (phosphatase and tensin homolog)
- UBA52 (ubiquitin A-52 residue ribosomal protein fusion product 1)
- PSMB11 (proteasome subunit beta 11)
- MAD2L1 (mitotic arrest deficient 2 like 1)
- RPS27A (ribosomal protein S27a)
- PSMD14 (proteasome 26S subunit, non-ATPase 14)
- CDC16 (cell division cycle 16)
- PSMD9 (proteasome 26S subunit, non-ATPase 9)
- PSMF1 (proteasome inhibitor subunit 1)
- PSMB3 (proteasome 20S subunit beta 3)
- PSEN1 (presenilin 1)
- PSMA5 (proteasome 20S subunit alpha 5)
- PSMA8 (proteasome 20S subunit alpha 8)
- PSMA2 (proteasome 20S subunit alpha 2)
- UBE2L3 (ubiquitin conjugating enzyme E2 L3)
- PSMD13 (proteasome 26S subunit, non-ATPase 13)
- ANAPC10 (anaphase promoting complex subunit 10)
- CDC14B (cell division cycle 14B)
- ARRDC4 (arrestin domain containing 4)
- PSMB6 (proteasome 20S subunit beta 6)
- PSMD7 (proteasome 26S subunit, non-ATPase 7)
- ANAPC4 (anaphase promoting complex subunit 4)
- ANAPC11 (anaphase promoting complex subunit 11)
- PSMD8 (proteasome 26S subunit, non-ATPase 8)
- TOPORS (TOP1 binding arginine/serine rich protein, E3 ubiquitin ligase)
- LIMK1 (LIM domain kinase 1)
- UBB (ubiquitin B)
- PSMD3 (proteasome 26S subunit, non-ATPase 3)
- FZR1 (fizzy and cell division cycle 20 related 1)
- BAG5 (BAG cochaperone 5)
- TRIB3 (tribbles pseudokinase 3)
- UBE2E1 (ubiquitin conjugating enzyme E2 E1)
- ANAPC2 (anaphase promoting complex subunit 2)
- PSMA1 (proteasome 20S subunit alpha 1)
- PSMB10 (proteasome 20S subunit beta 10)
- ABL1 (ABL proto-oncogene 1, non-receptor tyrosine kinase)
- SMAD7 (SMAD family member 7)
- STUB1 (STIP1 homology and U-box containing protein 1)
- FEM1B (fem-1 homolog B)
- BUB3 (BUB3 mitotic checkpoint protein)
- PSMD6 (proteasome 26S subunit, non-ATPase 6)
- CDC20 (cell division cycle 20)
- PSMC2 (proteasome 26S subunit, ATPase 2)
- UBE2S (ubiquitin conjugating enzyme E2 S)
- FEM1A (fem-1 homolog A)
- CDC23 (cell division cycle 23)
- UBE2N (ubiquitin conjugating enzyme E2 N)
- CDK2 (cyclin dependent kinase 2)
- PSMD12 (proteasome 26S subunit, non-ATPase 12)
- PSMD1 (proteasome 26S subunit, non-ATPase 1)
- MAD2L2 (mitotic arrest deficient 2 like 2)
- ANAPC5 (anaphase promoting complex subunit 5)
- FBXW7 (F-box and WD repeat domain containing 7)
- CCNB1 (cyclin B1)
- PSMC6 (proteasome 26S subunit, ATPase 6)
- PARK7 (Parkinsonism associated deglycase)
- UBE2D1 (ubiquitin conjugating enzyme E2 D1)
- CDC26 (cell division cycle 26)
- UBC (ubiquitin C)
- ZER1 (zyg-11 related cell cycle regulator)
- PSMB5 (proteasome 20S subunit beta 5)
- PLK1 (polo like kinase 1)
- SKP1 (S-phase kinase associated protein 1)
- PSMA4 (proteasome 20S subunit alpha 4)
- PSMA6 (proteasome 20S subunit alpha 6)
- CDK1 (cyclin dependent kinase 1)
- PSME1 (proteasome activator subunit 1)
- PSMA7 (proteasome 20S subunit alpha 7)
- PSMB7 (proteasome 20S subunit beta 7)
- PSMB4 (proteasome 20S subunit beta 4)
- USP44 (ubiquitin specific peptidase 44)
- PSMA3 (proteasome 20S subunit alpha 3)
- PSMB1 (proteasome 20S subunit beta 1)
- CUL1 (cullin 1)
- PSMD10 (proteasome 26S subunit, non-ATPase 10)
- PSMC1 (proteasome 26S subunit, ATPase 1)
- ANAPC1 (anaphase promoting complex subunit 1)
- BUB1B (BUB1 mitotic checkpoint serine/threonine kinase B)
- FBXO5 (F-box protein 5)
- UBE2C (ubiquitin conjugating enzyme E2 C)

Gene list: regulation of ubiquitin-protein transferase activity
Any process that modulates the frequency, rate or extent of ubiquitin transferase activity. (Gene Ontology, GO_0051438)
Link: http://amigo.geneontology.org/amigo/term/GO:0051438
